positive regulation of gamma-delta T cell activation
Homo sapiens, Gene Ontology annotations

Any process that activates or increases the frequency, rate or extent of gamma-delta T cell activation.

Identifier: GO:0046645
Synonyms: positive regulation of gamma-delta T lymphocyte activation; positive regulation of gamma-delta T-cell activation; positive regulation of gamma-delta T-lymphocyte activation; up regulation of gamma-delta T cell activation; up-regulation of gamma-delta T cell activation; upregulation of gamma-delta T cell activation
Parent terms: is a regulation of gamma-delta T cell activation; is a positive regulation of T cell activation
Regulates: positively regulates gamma-delta T cell activation
Child terms with annotated genes: positive regulation of gamma-delta T cell differentiation (4)
Aspect: biological process
Evidence codes: ISS sequence or structural similarity

Genes annotated directly (1):
- NOD2 (nucleotide binding oligomerization domain containing 2): involved in, ISS

Further genes annotated to more specific terms (4):
- NCKAP1L (NCK associated protein 1 like)
- SOX4 (SRY-box transcription factor 4)
- LEF1 (lymphoid enhancer binding factor 1)
- SOX13 (SRY-box transcription factor 13)
